Organism: Caenorhabditis elegans
Source: Gene Ontology annotations
Aspect: molecular function
Evidence codes: IBA biological aspect of ancestor

Genes annotated directly (1):
- gfrp-1: enables, IBA

GO term: GTP cyclohydrolase I regulator activity
Binds to and modulates the activity of GTP cyclohydrolase I. GTP cyclohydrolase I activity catalyzes the reaction: GTP + 2 H2O = formate + 2-amino-4-hydroxy-6-(erythro-1,2,3-trihydroxypropyl)-dihydropteridine triphosphate.
Identifier: GO:0060308
Parent terms: is a enzyme regulator activity
